Disease: visceral heterotaxy 5
Species: Xenopus tropicalis
Database: Alliance of Genome Resources disease annotations
Description: A visceral heterotaxy that is characterized by complete right-to-left reversal of the position of the major thoracic and abdominal organs and that has material basis in heterozygous mutation in the NODAL gene on chromosome 10q22.
Identifier: DOID:758
Synonyms: complete transposition; HTX5; laterality sequence; NODAL-RELATED CONDITION; situs inversus; situs inversus totalis
Parent terms: is a visceral heterotaxy; is a autosomal dominant disease
Evidence codes: IEA electronic annotation

Associated genes (11):
- LOC100490072: implicated via orthology, IEA based on NODAL (Hsa)
- nodal (nodal growth differentiation factor): implicated via orthology, IEA based on NODAL (Hsa)
- nodal1 (nodal homolog 1): implicated via orthology, IEA based on NODAL (Hsa)
- nodal2 (nodal homolog 2): implicated via orthology, IEA based on NODAL (Hsa)
- nodal3.2 (nodal homolog 3, gene 2): implicated via orthology, IEA based on NODAL (Hsa)
- nodal3.4 (nodal homolog 3, gene 4): implicated via orthology, IEA based on NODAL (Hsa)
- nodal5 (nodal homolog 5): implicated via orthology, IEA based on NODAL (Hsa)
- nodal5.4 (nodal homolog 5, gene 4): implicated via orthology, IEA based on NODAL (Hsa)
- nodal5.5 (nodal homolog 5, gene 5): implicated via orthology, IEA based on NODAL (Hsa)
- nodal6 (nodal homolog 6): implicated via orthology, IEA based on NODAL (Hsa)
- zic3 (Zic family member 3): implicated via orthology, IEA based on ZIC3 (Hsa)
